Phenotype: spinning
Species: Mus musculus
Database: Mouse Genome Informatics, Mammalian Phenotype annotations of single-gene genotypes
Description: repetitive rolling of the body
Identifier: MP:0001411
Parent terms: is a stereotypic behavior

Genes whose perturbation gives this phenotype (11):
- Myo7a (myosin VIIA): Myo7a<tm1b(EUCOMM)Wtsi>/Myo7a<tm1b(EUCOMM)Wtsi> PMID:31824252
- Col2a1 (collagen, type II, alpha 1): Col2a1<sedc>/Col2a1<sedc> PMID:12968670
- Bdnf (brain derived neurotrophic factor): Bdnf<tm1Jae>/Bdnf<tm1Jae> PMID:8139657; Bdnf<tm1Lfr>/Bdnf<tm1Lfr> PMID:8137432
- Kcnq1 (potassium voltage-gated channel, subfamily Q, member 1): Kcnq1<tm1Apf>/Kcnq1<tm1Apf> PMID:15891643
- ci (circler): ci/ci
- Whl (wheels): Whl/Whl<+> PMID:8821757
- Sele (selectin, endothelial cell): Sele<tm1Alb>/Sele<tm1Alb> PMID:9329976
- Celsr1 (cadherin, EGF LAG seven-pass G-type receptor 1): Celsr1<Crsh>/Celsr1<+> PMID:12842012; Celsr1<Scy>/Celsr1<+> PMID:12842012
- Slc12a2 (solute carrier family 12, member 2): Slc12a2<tm1Ges>/Slc12a2<tm1Ges> PMID:10480906
- Selp (selectin, platelet): Selp<tm1Bay>/Selp<tm1Bay> PMID:9329976
- Usp18 (ubiquitin specific peptidase 18): Usp18<tm1Dez>/Usp18<tm1Dez> PMID:12208842
